alpha-1,6-mannosylglycoprotein 6-beta-N-acetylglucosaminyltransferase activity (GO:0030144)
Homo sapiens, miEAA, GO Annotations indirect mature

microRNAs (109):
hsa-miR-3155a, hsa-miR-8485, hsa-miR-6756-5p, hsa-miR-29b-2-5p, hsa-miR-6862-5p, hsa-miR-6891-3p, hsa-miR-539-3p, hsa-miR-4793-5p, hsa-miR-6766-5p, hsa-miR-3153, hsa-miR-6785-5p, hsa-miR-149-3p, hsa-miR-6845-3p, hsa-miR-6855-5p, hsa-miR-6825-5p, hsa-miR-4749-3p, hsa-miR-515-5p, hsa-miR-328-5p, hsa-miR-4695-5p, hsa-miR-485-3p, hsa-miR-4253, hsa-miR-6883-5p, hsa-miR-130a-5p, hsa-miR-5001-3p, hsa-miR-6872-3p,
hsa-miR-502-3p, hsa-miR-6795-5p, hsa-miR-3121-5p, hsa-miR-6797-5p, hsa-miR-6511a-3p, hsa-miR-3667-3p, hsa-miR-8058, hsa-miR-3680-5p, hsa-miR-3155b, hsa-miR-938, hsa-miR-6787-3p, hsa-miR-3170, hsa-miR-6739-5p, hsa-miR-324-5p, hsa-miR-6743-5p, hsa-miR-4723-5p, hsa-miR-6720-5p, hsa-miR-7109-5p, hsa-miR-6742-5p, hsa-miR-362-3p, hsa-miR-6894-5p, hsa-miR-4529-3p, hsa-miR-6887-3p, hsa-miR-665, hsa-miR-6733-5p,
hsa-miR-4520-2-3p, hsa-miR-766-3p, hsa-miR-484, hsa-miR-7847-3p, hsa-miR-6805-5p, hsa-miR-6505-3p, hsa-miR-6738-3p, hsa-miR-5581-3p, hsa-miR-3622b-5p, hsa-miR-324-3p, hsa-miR-629-3p, hsa-miR-603, hsa-miR-4438, hsa-miR-7154-3p, hsa-miR-877-3p, hsa-miR-329-3p, hsa-miR-874-5p, hsa-miR-5584-5p, hsa-miR-23a-3p, hsa-miR-23c, hsa-miR-7111-5p, hsa-miR-181a-5p, hsa-miR-765, hsa-miR-3941, hsa-miR-6775-5p,
hsa-miR-6512-3p, hsa-miR-6072, hsa-miR-6886-3p, hsa-miR-5698, hsa-miR-193b-5p, hsa-miR-1236-3p, hsa-miR-6849-3p, hsa-miR-5685, hsa-miR-6885-5p, hsa-miR-6511b-3p, hsa-miR-4279, hsa-miR-1913, hsa-miR-6870-5p, hsa-miR-92a-2-5p, hsa-miR-6768-5p, hsa-miR-6887-5p, hsa-miR-4690-3p, hsa-miR-5681a, hsa-miR-769-5p, hsa-miR-7157-5p, hsa-miR-1249-5p, hsa-miR-4310, hsa-miR-3925-3p, hsa-miR-23b-3p, hsa-miR-4728-5p,
hsa-miR-5009-5p, hsa-miR-5189-3p, hsa-miR-7850-5p, hsa-miR-4688, hsa-miR-6881-3p, hsa-miR-1269a, hsa-miR-766-5p, hsa-miR-519e-5p, hsa-miR-1269b
